Organism: Homo sapiens
Source: ChEA3 tissue library, cervix
Content: genes co-expressed with the factor in samples of this tissue

Co-expressed genes (300):
CASKIN2, DUSP8, HDAC10, PIM3, ERF, E4F1, RHBDL1, ATG4D, CBARP, KLHL17, NAPRT, FBXL6, RHOT2, N4BP3, CAPN10, TRIM47, DUS1L, METRN, ASPNAT, IRF2BP1, INPP5E, RFNG, ADM5, REXO1, PISD,
PLEKHH3, MIIP, YDJC, SLC49A3, UBALD1, ZNF598, ABTB2, PGP, B4GALNT4, SLC25A22, TRABD, HAGHL, MAPK12, DCAF15, DAGLA, SNAPC4, GPS1, ZGLP1, FASTK, HES4, CAPN15, DCXR, SIRT7, GPT, CBX4,
DUS3L, ERCC2, TMC6, ICAM5, GAS2L1, ADAT3, FZD9, RPUSD1, PKDCC, KREMEN2, ZDHHC8, HSF1, AP5Z1, EPOP, BAHCC1, NT5C, RAC3, PRSS56, MYL5, YJU2B, TRAF4, TEPSIN, ASPSCR1, COMTD1, ABHD8,
BBC3, ADCK5, LRFN4, CHTF18, NOTUM, EME2, PWP2, LMF2, MCRIP2, NDOR1, TEDC2, PLEKHF1, GLI4, ZFTRAF1, GCAT, TONSL, PPP1R16A, STK11IP, FBXL19, NME3, ADAMTSL5, PAXX, TRAPPC14, MRTFA, AMDHD2,
CTU2, CLIC3, CIMAP1B, MRPL38, CBX8, CTAG2, FSCN2, TRIP6, DNASE1L2, LIN37, LZTR1, CBX2, ZNF628, AJM1, SELENOO, TELO2, LIME1, ZFPM1, RP1-169K13.3, ZNF276, SELENOM, ANTKMT, SLC4A2, BRAT1, RP11-313M3.1,
UAP1L1, UNC119, MNX1, SBF1, RP11-45M22.4, PIGQ, UNK, PKMYT1, PCNX3, BIN1, DGKQ, TRMT2A, PNPLA2, AMH, TNK1, TIMM44, FLYWCH1, RCE1, LRRC14, CEP131, FCSK, FUOM, FAM174C, RELT, CACTIN,
TBL3, SLC16A3, C8orf82, SLC2A8, PNKP, PIDD1, ABHD17A, NDUFA11, ZC3H3, CCDC78, PHB2, RHPN1, ESPNP, FUT7, BRD1, AXIN1, SLC33A2, SIGIRR, TMEM259, TP53I13, LZTS2, TSEN54, MAFG, STRA13, XXBAC-BPG246D15.9,
F12, ETV2, SNAPC2, CYP2D8P, SSBP4, DNLZ, DECR2, DMPK, NTN3, FAAP100, IRX3, LHB, NUBP2, POLRMT, TAF1C, ABCB8, SPSB3, PPFIA3, RP11-216M21.1, TIGD5, OPLAH, URAHP, PRAP1, NSMF, LRRC45,
RNF126, FSTL3, MAP2K7, PCYT2, PROB1, BCAR1, SIPA1, MAFA, THAP7, CCDC137, METTL26, TEDC1, FBXL15, PEX11G, C1QTNF8, AP5B1, KMT5C, SCRIB, HIP1R, RECQL4, SHARPIN, KB-226F1.4, SAP25, ARFGAP1, BRICD5,
TMEM89, FGFR4, GRIN3B, TPRA1, MRPL23, IL17RC, RP5-1187M17.10, SSC4D, WDR90, DGAT1, SLC26A1, AC005559.3, ABCA7, TSPAN4, RTN4R, PKD1, PKN3, OGFR, RASSF7, MAPK7, PNPLA6, MVD, DAPK3, RRP1, PWWP2B,
PUF60, SLC25A39, TAS1R3, RP11-20I23.3, TRMT1, CCDC61, FREY1, SYNGR2, TMEM132A, SLC52A2, PIEZO1, TLX3, NFKB2, SPHK1, RANBP1, JMJD4, TNFRSF12A, STRN4, SLC25A10, CBX6, SLC25A1, GFUS, NDUFAF8, CITED4, NCAPH2,
ZNF296, WDR18, IFRD2, TPRN, GRK6, HCFC1, HYAL2, FAM222A, SLC75A1, PYCR3, ZNF707, CIAO3, C1orf159, MLST8, REPIN1, PRR22, GMPPB, RAB11FIP3, EPOR, MAPK11, NRARP, CYBC1, CARNS1, RP11-28B23.1, RP11-452D2.2

Transcription factor: HIC2 (HIC ZBTB transcriptional repressor 2)
